IGF2BP3 HepG2
Homo sapiens, ENCODE eCLIP, as collected in the RBP Gene Set Collection v1.0

Content: genes whose RNA carries reproducible eCLIP peaks of the protein in the named cell line

Bound RNAs (727):
A2M, ABCC2, ACOX1, ACP1, ACSL3, ACSL4, ACTB, ACTG1, ACTN1, ACTN4, ADAM10, ADAM9, ADCY9, ADGRG6, ADIPOR1, ADNP, ADPGK, AFF4, AFP, AGFG1, AGO2, AGPAT1, AHSG, AK3, ALB,
ALDH18A1, ALG3, AMD1, ANG, ANKH, ANKRD17, ANO6, ANP32B, ANPEP, APH1A, APLP2, APMAP, APOB, APOH, APP, ARCN1, ARF1, ARFGEF2, ARHGAP17, ARHGAP35, ARID1A, ARID3A, ARL2BP, ARL6IP1, ARPC2,
ARSB, ASAH1, ASAP1, ATF4, ATG9A, ATN1, ATP11A, ATP1A1, ATP1B1, ATP1B3, ATP2A2, ATP5MC2, ATP6AP1, ATP6V0C, ATP6V0E2, ATP8B2, ATRAID, ATRN, ATXN2, ATXN2L, ATXN7L3B, B2M, B4GALT2, B4GALT5, BAZ2A,
BCAP31, BCAR1, BCKDHA, BCL2L1, BIRC6, BLOC1S5-TXNDC5, BLTP2, BMP4, BPTF, BRD2, BRD4, BRI3, BSG, BTF3, C2orf72, C3, C6orf62, C6orf89, CALCOCO2, CALM3, CALR, CALU, CAMK2N1, CANX, CAP1,
CAPNS1, CAPRIN1, CARM1, CCDC6, CCDC86, CCN2, CCND1, CCNG1, CCNI, CCNK, CD276, CD74, CDIPT, CDK16, CDK6, CDS2, CDV3, CEACAM1, CEBPB, CEMIP2, CERS2, CHMP1A, CHPF, CHRAC1, CHST13,
CIZ1, CLDN1, CLIP2, CLTC, CMIP, CNIH1, CNOT1, CNP, COASY, COPA, COX7C, COX8A, COXFA4, CPD, CPN2, CPNE1, CREB3L2, CREBBP, CRIM1, CRKL, CS, CSDE1, CSNK2A1, CSNK2A2, CST3,
CTDSPL, CTNNA1, CTSB, CTSH, CX3CL1, CXCL16, CYB5B, CYB5R3, CYGB, DAG1, DAGLB, DANCR, DAP, DBNDD1, DCTN5, DEDD2, DHCR24, DIDO1, DNAJC10, DNAJC3, DPAGT1, DPY19L3, DPYSL2, DSG2, DSP,
DYNLL1, DYNLRB1, EBLN3P, EEF1A1, EEF2, EGR1, EIF1, EIF1B, EIF2AK1, EIF2S2, EIF3E, EIF3F, EIF3H, EIF3L, EIF4A1, EIF4G1, EIF4G2, ELK4, ELL2, ELOVL2, ELOVL5, EML4, ENO1, ENPP1, EP300,
EPAS1, EPDR1, ERBB3, ERGIC1, ERLIN1, ERO1A, ERRFI1, ETF1, F11R, F5, FAF2, FAM120A, FARP1, FASN, FAT1, FBRS, FBXL20, FBXO7, FGA, FGFR1, FGFR3, FGFRL1, FGG, FKBP1A, FLNB,
FLOT1, FMNL2, FN1, FNDC3B, FOXA1, FOXK1, FOXK2, FOXN3, FOXP4, FOXRED2, FRAS1, FST, FTH1, FTL, FURIN, FZD4, FZD5, G6PC1, GALNT2, GAPDH, GIGYF2, GLG1, GLUD1, GLUL, GMPR2,
GNAS, GNG5, GOLGB1, GOLM2, GOLPH3, GORASP2, GPAM, GPATCH8, GPC6, GPI, GPR107, GPT2, GPX2, GPX3, GRB2, GRINA, GTF3C2, H3-3B, HACD2, HACD3, HADHA, HAPSTR1, HDLBP, HECTD1, HEPACAM,
HIC2, HIPK2, HLF, HMGA1, HMGA2, HNF4A, HNRNPUL1, HSP90AB1, HSPA8, HSPD1, HUWE1, HYAL1, HYOU1, ICMT, IER3, IFITM2, IFITM3, IGF1R, IGF2, IGF2BP1, IGF2BP3, IGF2R, IGFBP1, IL13RA1, IL1R1,
IL6ST, IMPDH2, INS-IGF2, INSR, IQSEC1, IRF2BP2, ITGA2, ITGA6, ITIH2, ITM2C, JAGN1, JKAMP, JUP, KANK1, KANSL1, KDELR1, KDELR2, KHSRP, KIAA2013, KLF3, KMT2D, KPNB1, KRT18, LAMC1, LAMP1,
LARP1, LASP1, LCLAT1, LDHA, LEPR, LEPROT, LGALS3BP, LIPA, LITAF, LMAN1, LMTK2, LPCAT1, LPP, LRP5, LRRC59, LRRC8A, LRRC8D, LYZ, LZTS3, MAL2, MAN1A1, MAN2A1, MAP3K11, MAP4K4, MAPK1,
MAPK1IP1L, MAPRE1, MARCHF6, MATN3, MBNL3, MBTPS1, MCFD2, MED13, MESD, METTL9, MGAT4A, MGAT4B, MGAT5, MIMS2, MLF2, MLIP, MMD, MOB1A, MOB3A, MPZL1, MRPS27, MTCH1, MTCL2, MTHFD2, MTMR12,
MTND4P12, MTSS2, MXD4, MYADM, MYC, MYH10, MYH9, MYORG, MYRF, NACA, NACC1, NADK, NCEH1, NCOA6, NCOR1, NCOR2, NCSTN, NDEL1, NDRG1, NDST1, NEDD4L, NEDD9, NFAT5, NFATC3, NFIX,
NHERF1, NHSL1, NID1, NINJ1, NKD1, NME4, NONO, NPC1, NPTN, NQO1, NRBP1, NRSN2, NT5DC2, NUCB1, NUP210, OAF, OAZ1, OSBPL9, OSMR, OXA1L, P4HB, PABPC1, PAPOLA, PCBD1, PCBP1,
PCBP2, PCGF2, PCSK6, PCYOX1, PDIA6, PDLIM1, PDXDC1, PEDS1, PEDS1-UBE2V1, PEG10, PEG3, PERP, PGRMC2, PHAF1, PHB2, PHLDA1, PHYHIPL, PIGS, PIM1, PIP5K1C, PKIG, PKM, PKP4, PLAGL2, PLBD2,
PLCXD1, PLEC, PLEKHB1, PLEKHB2, PLLP, PLOD1, PLOD2, PLOD3, PNPLA2, PNRC1, POLR1D, POLR2A, POLR2E, POM121C, PPDPF, PPIB, PPME1, PPP1CC, PPP1R10, PPP1R9B, PPT1, PRDX6, PRKAR1A, PRNP, PROC,
PROS1, PROSER1, PRRC1, PRRC2A, PRRC2C, PRTG, PSAT1, PTBP1, PTBP3, PTP4A1, PTPN12, PTPN23, PTPRF, PTTG1IP, PYCR1, QKI, R3HDM1, RAB3GAP1, RAB5C, RAB7A, RAC1, RACK1, RAD23B, RARA, RAVER1,
RBP4, RDH11, REEP6, RELN, REXO1, RHOA, RHOB, RNASE4, RNF114, RNF130, RNF26, RNF44, RNU6-9, ROCK2, RPL10, RPL11, RPL12, RPL14, RPL15, RPL17, RPL17-C18orf32, RPL19, RPL23, RPL23A, RPL26,
RPL29, RPL30, RPL32, RPL35, RPL36A, RPL36A-HNRNPH2, RPL38, RPL39, RPL4, RPN2, RPS11, RPS15A, RPS17, RPS2, RPS23, RPS27, RPS4X, RPS6KA3, RPS8, RRBP1, RRP1B, RSKR, RTL8C, RTN4, SCARB1,
SCD, SCRN1, SDC1, SDC2, SEC23A, SEC24D, SEC31A, SEC61A1, SEC61B, SELENOP, SEMA4G, SENP3-EIF4A1, SEPTIN2, SEPTIN9, SERINC3, SERINC5, SERPINA1, SERPINA3, SERPINA5, SERPIND1, SERPINE1, SERPINH1, SF3B3, SHANK3, SHISA5,
SIAH2, SIGMAR1, SKI, SLC13A5, SLC22A23, SLC23A2, SLC25A3, SLC25A39, SLC25A5, SLC25A6, SLC29A1, SLC2A1, SLC2A4RG, SLC35B2, SLC35F5, SLC38A1, SLC38A2, SLC39A14, SLC39A7, SLC5A6, SLC6A8, SLC7A1, SLC7A11, SLC7A2, SLC7A5,
SNHG16, SNHG29, SNHG32, SNORC, SNX5, SOD2, SORL1, SORT1, SOX12, SOX9, SPARC, SPATS2L, SPHK1, SPRED2, SPTAN1, SPTBN1, SQSTM1, SRC, SRCAP, SREBF2, SRPRA, SRRM2, SRXN1, SSR1, SSR3,
ST6GAL1, STARD7, STAU1, STC2, STK35, STK40, STOM, STT3B, SUPT16H, SURF4, TAB2, TAB3, TACC1, TAPBP, TCFL5, TEX261, TFPI, TFR2, TFRC, TGFB1, TGFBI, TGFBR2, TGFBR3, TGOLN2, TIMP3,
TM4SF1, TM9SF2, TM9SF3, TM9SF4, TMBIM1, TMBIM6, TMED10, TMED2, TMED4, TMED5, TMEM123, TMEM127, TMEM131, TMEM181, TMEM184B, TMEM214, TMEM248, TNFRSF10B, TNFRSF19, TNFRSF1A, TNFRSF21, TOB2, TOMM20, TOX3, TP53INP2,
TPP1, TPT1, TRAM2, TRIB3, TRIM71, TRNP1, TSPAN14, TSPAN6, TSPAN7, TTC3, TTYH3, TUBB, TUG1, TXNDC11, TXNDC12, TXNDC5, TXNRD1, UBAP2L, UBC, UBE2I, UBE2V1, UBFD1, UBXN4, UGGT1, UQCRC2,
USP22, USP34, UTRN, UXS1, VAT1, VCL, VEGFA, VKORC1, WAC, WBP2, WNK1, XBP1, YAP1, YBX1, YWHAB, YWHAE, YWHAG, ZCCHC14, ZFAND3, ZFHX3, ZFP36L1, ZFP36L2, ZFR, ZIM2, ZMIZ1,
ZNRF1, ZNRF3
